GO0007386 compartment pattern specification
Mus musculus, miEAA, miRWalk GO mature

microRNAs (7):
- mmu-miR-9-5p
- mmu-miR-324-3p
- mmu-let-7b-5p
- mmu-miR-26a-5p
- mmu-miR-149-5p
- mmu-miR-34a-5p
- mmu-miR-146a-5p
